dental radicular dysplasia
Homo sapiens, Rat Genome Database disease ontology annotations

A mouth disease characterized by taurodontism, unseparated roots, long roots, tooth agenesis, torus palatinus, and torus mandibularis that has material basis in heterozygous mutation in the KCTD1 gene on chromosome 18q11.

Identifier: DOID:0070724
Synonyms: DNRD
Parent terms: is a autosomal dominant disease; is a mouth disease
Evidence codes: IAGP association of genotype and phenotype

Genes annotated directly (1):
- KCTD1 (potassium channel tetramerization domain containing 1): IAGP from ClinVar; IAGP from OMIM
